Organism: Homo sapiens
Source: ChEA3 tissue library, retina
Content: genes co-expressed with the factor in samples of this tissue

Co-expressed genes (300):
ZBTB32, C19orf67, YOD1, ARAP2, KIF13A, FSTL3, DOCK5, PKNOX2, MEMO1P4, JPH1, SP5, IRS2, CHST13, CD2AP, ATP13A3, RP11-640B6.1, TRPS1, SLC47A1P1, AC013286.1, BEGAIN, PPP1CB, PHLDB2, IL18, C10orf62, PRR25,
CTD-2104P17.1, VN1R84P, LARP4B, HEATR5A, FOXQ1, KRT80, KRT7, ANXA3, RP5-862P8.2, CYSRT1, CTF2P, RP11-170N16.2, VGLL2, FOSL2, NFATC2, CD55, KRT31, RP11-115P21.1, VGLL3, C6orf132, PAQR5, CEBPA, BIK, CDR2L, TRIM58,
OTUD1, SACK1H, RNF144B, CEACAMP9, LGALS2, ANKRD30BL, ZBTB7B, AC008173.1, SPECC1, DDX43, KRTAP5-1, RP4-744I24.4, GATAD2A, PKN1, CYTH3, SLC27A2, ADAMTS5, SLC41A2, RPL12P20, FGF2, GPRC5A, RP11-715F3.1, P2RY2, HECA, PRR18,
SCX, SIX2, MAL2, TMEM217, MEX3D, ASCC3, HSPG2, CEACAMP7, BARX1, YTHDF3, HSPB2-C11orf52, CEACAMP8, MICALL1, GLIS3, RNF149, MSX1, AC234582.1, KRT34, CEACAMP6, TMEM248, LIMCH1, BMPER, SOD2P1, RNF168, MORF4L2P1,
PSG10P, TBXT, PHACTR2, SEL1L, VSIG8, SPCS3, SLC39A8, ETF1, PDXDC1, MAP3K10, AK4P1, HSPA1A, RPL9P16, RNF225, RFLNB, RB1, ARFGEF3, BNIP3P13, RP13-766D20.1, UBQLN4P1, MAP3K2, OXTR, LSM3P4, PIK3C2A, PYROXD1,
RPL5P13, PSMD11, DRAM1, MNX1, FAHD1, VSIR, SMAD6, OOEP, CHMP2B, RPS6P8, HS3ST3A1, FLNC, RP11-763B22.7, CEACAMP11, LL0XNC01-138C3.2, MED26, OSGIN2, RIC1, ATP1B3, PSG2, HMX3, ADM, SLIT3, EYA4, ALS2CL,
CTD-2537I9.19, SLC35G6, EHBP1, CTD-3222D19.2, GFOD1, RAP1AP, BMP8A, SMS, CDYL2, MAFA, PTGES, SLITRK4, AC003958.1, KRT41P, CLDN24, NUP98, ACP4, ERGIC1, PSME4, TES, IL5, DAZAP1, USF1P1, LONRF2P1, IQGAP1,
ATL3, HDLBP, PNPO, RP11-528A10.1, KLF5, WWC2, OR2AO1P, MAP2K1, LARP1, SPESP1, KRASP1, ACBD3, PDXK, SLC7A1, FBXO46, RAB8A, GREP1, PABPC1, ARHGAP35, CEACAMP4, OR2A14, CCNE1, AC002486.2, NKX3-1, ILRUN,
CRIM1, DIO2, ZDHHC3, CXADR, UBE3C, IER5L, SERP1, ANKRD13A, UHMK1, MELTF, CDV3, RP11-145E5.5, CEP295NL, EFL1, PPM1G, LONP1, BX842568.2, SIRPA, GFPT1, OGFRL1, ELOVL5, DOCK6, EIF3A, UBE2V1P5, MYZAP,
MCAM, EPOP, PSG4, C22orf23, ARSI, RP5-1065J22.4, RRP7A, ISM2, ST6GAL1, GLRB, DOLPP1, PTGIS, CTD-2138O14.1, ZBED6, PALLD, MYC, CUL4A, ARHGEF2, MATN2, GNA13, OR2W3, CCDC117, SAMD4A, AKAP17A, EPPK1,
SH3RF2, RALA, RBP7, RP11-345I18.1, COLGALT1, TESC, CLDN9, MYO1E, RARRES2, LONRF3, NET1, ZNF736P9Y, TGFB2, BROX, RP11-59H1.1, RP11-544M22.13, RP11-635N19.2, PRPS2, NANP, EIF5P1, DCAF10, MFSD12, SMC2, PABPN1L, SRXN1,
LMO4, EPRS1, LRATD2, MTR, BOK, PSMD12, MAPK14, ARF1, HSPH1, BNIP3P8, TMED5, MAJIN, LITAF, UBQLN1, RP11-681H10.1, PITPNM3, APOA5, KRT33B, NIPA2, PPP1R13L, MIEF1, RP11-270F18.2, HLA-A, MRPL19, ATF3

Transcription factor: GATA5 (GATA binding protein 5)
